GO term: regulation of fertilization
Species: Xenopus tropicalis
Database: Gene Ontology annotations
Description: Any process that modulates the rate, frequency or extent of fertilization. Fertilization is the union of gametes of opposite sexes during the process of sexual reproduction to form a zygote. It involves the fusion of the gametic nuclei (karyogamy) and cytoplasm (plasmogamy).
Identifier: GO:0080154
Parent terms: is a regulation of reproductive process
Regulates: regulates fertilization
Child terms with annotated genes: negative regulation of fertilization (5)
Aspect: biological process
Evidence codes: ISS sequence or structural similarity

Genes annotated directly (1):
- ints13 (integrator complex subunit 13): acts upstream of or within, ISS

Further genes annotated to more specific terms (5):
astl, LOC100494768, zp2, zp4, zp4.2
